FCCP
Homo sapiens, DSigDB

Evidence: ChEMBL activity

Targets (6):
- ALDH1A1 (aldehyde dehydrogenase 1 family member A1): Potency 2818.4 nM
- ALOX15B (arachidonate 15-lipoxygenase type B): Potency 15848.9 nM
- CYP3A4 (cytochrome P450 family 3 subfamily A member 4): Potency 5011.9 nM
- EHMT2 (euchromatic histone lysine methyltransferase 2): Potency 10000.0 nM
- MAPT (microtubule associated protein tau): Potency 7943.3 nM; Potency 3981.1 nM
- TSHR (thyroid stimulating hormone receptor): Potency 631.0 nM
